Kinase: MAP3K8 (mitogen-activated protein kinase kinase kinase 8)
Species: Homo sapiens
Database: KEA3, mentha library
Content: binding partners from mentha

Interacting proteins (44):
- ACY3 (aminoacylase 3)
- HSPA5 (heat shock protein family A (Hsp70) member 5)
- TRAF6 (TNF receptor associated factor 6)
- MAP2K1 (mitogen-activated protein kinase kinase 1)
- RELA (RELA proto-oncogene, NF-kB subunit)
- PPP5C (protein phosphatase 5 catalytic subunit)
- NFKB1 (nuclear factor kappa B subunit 1)
- RIPK1 (receptor interacting serine/threonine kinase 1)
- HSPA8 (heat shock protein family A (Hsp70) member 8)
- MAP3K14 (mitogen-activated protein kinase kinase kinase 14)
- PFKL (phosphofructokinase, liver type)
- REL (REL proto-oncogene, NF-kB subunit)
- SPTBN1 (spectrin beta, non-erythrocytic 1)
- HSP90AA1 (heat shock protein 90 alpha family class A member 1)
- RUVBL1 (RuvB like AAA ATPase 1)
- NFKB2 (nuclear factor kappa B subunit 2)
- EEF1A2 (eukaryotic translation elongation factor 1 alpha 2)
- FKBP5 (FKBP prolyl isomerase 5)
- HSPA9 (heat shock protein family A (Hsp70) member 9)
- STIP1 (stress induced phosphoprotein 1)
- TUBA3D (tubulin alpha 3d)
- CD40 (CD40 molecule)
- ACTL6A (actin like 6A)
- KSR2 (kinase suppressor of ras 2)
- EPPK1 (epiplakin 1)
- AKT1 (AKT serine/threonine kinase 1)
- HSPA1A (heat shock protein family A (Hsp70) member 1A)
- LGALS3BP (galectin 3 binding protein)
- TUBB4A (tubulin beta 4A class IVa)
- MAP3K8 (mitogen-activated protein kinase kinase kinase 8)
- FKBPL (FKBP prolyl isomerase like)
- CHUK (component of inhibitor of nuclear factor kappa B kinase complex)
- TUBB (tubulin beta class I)
- CLTC (clathrin heavy chain)
- MAP2K4 (mitogen-activated protein kinase kinase 4)
- DSP (desmoplakin)
- TNIP2 (TNFAIP3 interacting protein 2)
- HSPA1L (heat shock protein family A (Hsp70) member 1 like)
- HSP90AB1 (heat shock protein 90 alpha family class B member 1)
- TAB2 (TGF-beta activated kinase 1 (MAP3K7) binding protein 2)
- PIN1 (peptidylprolyl cis/trans isomerase, NIMA-interacting 1)
- CDC37 (cell division cycle 37, HSP90 cochaperone)
- CALM3 (calmodulin 3)
- TRAF2 (TNF receptor associated factor 2)
